Gene set: PMC3677627 F5
Species: Homo sapiens
Database: Enrichr library PFOCR Pathways 2023
Study: PMC3677627
Set type: genes read from a pathway figure of a published paper
Resource: https://pfocr.wikipathways.org/

Genes (9):
- CNGA2 (cyclic nucleotide gated channel subunit alpha 2)
- GLP2R (glucagon like peptide 2 receptor)
- GPR39 (G protein-coupled receptor 39)
- GRK4 (G protein-coupled receptor kinase 4)
- PDE11A (phosphodiesterase 11A)
- PDGFD (platelet derived growth factor D)
- RAMP3 (receptor activity modifying protein 3)
- RLN3 (relaxin 3)
- UCN3 (urocortin 3)
